Transcription factor: Hoxc11 (homeobox C11)
Species: Mus musculus
Database: DoRothEA, low-confidence levels D and E
Confidence scale: A (highest, curated) to E (lowest, predicted from motifs or co-expression)

Confidence E, positive mode of regulation (515):
Chd9, Trim44, Ppp1r11, Zfp595, Ccdc80, Repin1, B3gnt5, Cnga1, Dpysl3, Trim21, Spin2e, Apod, Slco6d1, Pax3, Tti2, Cylc1, Hoxc9, Kif1a, Or9i1b, Stim1, Caps2, Itm2b, Akap3, Cysltr1, Slx,
Slco1b2, Dnajb2, Tjp2, Macf1, Adam2, Ndufb5, Hoxa13, Spaca7, Timm13, Ubr4, Dydc2, Spin2d, Atp5f1a, Phldb2, Otx2, Dmd, Emc8, Czib, Mef2a, Svs3b, 4930447C04Rik, Pip4p1, Nusap1, Cdc42bpb, Phkg2,
Krt82, 1700040F15Rik, Sprr4, Plekhb2, Cox4i1, Mrpl51, Lpin1, Srpx2, Mideas, Pcf11, Stmnd1, Huwe1, Plac1, Oip5, Fkbp15, Hoxd13, Cela2a, Cdhr5, Tpx2, Spin2f, St7, Pdcl2, Elavl4, Park7, Hoxb13,
Gk2, Cpvl, Ncln, Slc30a5, Tpp1, Herc2, Rptn, Cask, Sin3b, Fez2, Krtap4-7, Slc27a2, Cplane1, 2510039O18Rik, Try5, Slco6c1, Otos, Tfap2b, Hoxa11, Elp3, Map3k13, Angptl1, Tcerg1, Rgs21, Akr1d1,
Kank1, Psen2, Arhgap28, Pcca, Pkhd1, Tmem43, Slc35e3, Ccl28, Defb36, Flrt3, Dnajc19, Taf7l, Ceacam9, Spata31d1c, Or4d5, Plet1, Itgb2, Kxd1, Pou3f4, Krtap1-5, Nup35, Hand1, F11, Prss1, Dhx35,
Psap, Srrm4, Ints7, Prom2, Krt71, Necap1, Ndrg1, Angpt1, AW554918, Sanbr, Igsf3, Thyn1, Rnf181, Cenpm, Hoxc8, Saa4, Ctnnbl1, Iqcf5, Tnrc6b, Gcnt2, Gh, Snai3, Stk31, Hnmt, Aven,
Rpl10l, Aoc1l2, Krtap5-2, Arhgap29, Lipt1, Hoxc6, Pmch, Hoxd10, Vps13a, Tktl2, Uty, Gnptab, Serpina7, Aarsd1, Creb5, Mep1b, Cacng6, Nt5c, Shc1, Esr1, Ccdc88a, Krt31, Rimkla, Fam181a, Unc93a,
Higd2a, Aurkc, Dock10, Or9i14, En1, Llph, Tsga10, Sycp3, Tyw5, Med12, Asb3, Ssty2, Kdm6a, Phykpl, Ddx50, Dock8, Csn3, Ints4, Ncr1, Cox16, Prss3, Hoxa5, Tanc2, Ago3, Or8s16,
Yju2b, Col18a1, Gon4l, Ssty1, Krtap3-3, Dbr1, Musk, Cst7, Gas2, Aoc1, Nmnat3, Ptprm, Nek4, Hoxb8, Xlr, Exoc8, Ipo8, Rbm26, Uimc1, Stx1b, Gpatch8, Csnk1a1, Ythdf2, Semg1, Tmem131l,
Taf7l2, Ms4a3, Fat4, Hoxb3, Zfp454, Ppwd1, Eno4, Ftcd, Crls1, Rbfox1, AU021092, Cst9, Slc25a45, Abcg8, Lct, Tlr3, Tex11, Zfp457, Kcne4, Slc25a12, Qdpr, Marchf10, Try10, Snd1, Nmd3,
Hemk1, Serpinb12, Hmgb2, Krt34, Mir34a, Ggcx, Ncoa1, Tmem217, Lyst, Sidt1, Snurf, Dact1, Or8b3, Mbd5, Dst, Atp13a5, Emc3, Trim15, Cops8, Spaca1, Cdh7, Aoc1l3, Ranbp3, Itgav, Dennd2b,
Tbc1d23, Chd5, Srprb, Trpm8, Slc3a2, Tert, Sost, Or8b3b, Tekt1, Prpf19, Ackr4, Prdm6, Dmrtc2, Alppl2, Myef2, Fjx1, Six6, G6pd2, Zfp953, Prepl, Pth, Fhit, Nemp2, Dmrt1, St18,
Crhr1, Unc93a2, Adar, Cd40lg, Spdl1, Mcat, Spata31d1a, Klhl3, Xrn1, Hoxb5, Omg, Ncapd2, Trim24, Spmip9, Cstdc2, Frmpd4, Ado, Cebpe, Bpifa5, Try4, Gsn, 4930558K02Rik, Lrp1b, Srpk2, Pglyrp3,
Fbxo7, Mgat4d, Tbx15, Ppl, Svs3a, Gnat1, Sh3bp1, N4bp2l2, Ndufs3, Chodl, Ubr1, Csn1s1, Lmbr1, Zbtb42, Smyd3, Prss23, Rpp21, Bmerb1, Txnip, Spin2g, Tsacc, Emx2, Zfp738, Crybg1, Pcbp3,
Phf21b, Pisd, Pycr2, Elovl5, Tor1aip2, Dmrt3, Kctd3, Tmcc2, Mettl13, Sim1, Prelid2, Glis3, Bpifa1, Hoxc13, Prss2, Frmd6, Dyrk4, Grhl2, Dlat, Ylpm1, Adprh, Krtap8-1, Sox13, Mt4, Cdc14a,
Frrs1, Csde1, Larp4, Cep192, Dlst, Cntn6, Tshz2, Arhgef2, 2310022B05Rik, Gtf2h1, Tex55, Krt33b, Isx, Slxl1, Krt35, Noazfp, Garin5b, Amotl2, Atp10d, Aoc1l1, Arhgef7, Ptpre, Oxr1, Haus1, Edc4,
Krt33a, Mrps18c, Paf1, Evpl, Fyco1, Ttpa, Adam30, Cct3, Phactr3, Dgcr6, Hipk3, F11r, Akp3, S100b, Agxt, Pithd1, Kcnip4, Slc35f1, Wwp2, Brip1, Spmap2, Pglyrp4, Ros1, Jakmip1, Or9i1,
Hao1, Klhl24, E4f1, Shoc2, Trim29, Acsm4, Tgif1, Samd12, Map3k4, Arln, Ube2u, Mgam2-ps, Awat2, Calhm5, Umod, Cacnb4, Sim2, Clnk, BC004004, Krt32, Naa60, Crygn, Hoxc10, Trp53i11, Hoxa10,
Mphosph9, Gas1, Spon1, Hbs1l, 1700013H16Rik, Ank2, Myb, Spata3, CK137956, Gdf7, Nxt2, Guca2b, Ptp4a1, 3830403N18Rik, Lmo3, Or1b1, Ggct, Eprs1, Rbm25, Pitx1, Celf1, Ptk2b, Cc2d2a, Adnp, Fezf2,
Smox, Krtap3-2, Atoh1, Mbd3, Cnot11, Spata31d1b, Fgd5, Krt1, Adamtsl1, Lrba, Ice2, Tnfsf10, Pygo1, G6pdx, Ceacam15, Slc1a3, Rfpl4, Sly, Alpi, Ndufa7, Or2t35, Ikbkg, Usp54, Clca2, Barhl2,
Sytl2, Spata31d1d, Tmem170, Procr, Oplah, Wee2, Cylc2, Tbc1d4, Gpr101, Rgl2, Ccdc177, Slc31a1, Pax9, Sema6a, Cdadc1
